# dendritic spine maintenance

Organism: Bos taurus
Source: Gene Ontology annotations
Aspect: biological process
Evidence codes: IBA biological aspect of ancestor; ISS sequence or structural similarity

The organization process that preserves a dendritic spine in a stable functional or structural state. A dendritic spine is a specialized protrusion from a neuronal dendrite and is involved in synaptic transmission.

Genes annotated directly (1):
- PICK1 (protein interacting with PRKCA 1): involved in, ISS; IBA

Identifier: GO:0097062
Parent terms: is a cellular component maintenance; is a dendritic spine organization
